Organism: Sus scrofa
Source: Gene Ontology annotations
Aspect: biological process
Evidence codes: IEA electronic annotation

Genes annotated directly (1):
- SLC5A6 (solute carrier family 5 member 6): involved in, IEA

GO term: iodide transmembrane transport
The process in which iodide is transported across a membrane.
Identifier: GO:1904200
Parent terms: is a iodide transport; is a monoatomic anion transmembrane transport
